Organism: Canis lupus familiaris
Source: Gene Ontology annotations
Aspect: molecular function
Evidence codes: IEA electronic annotation

Genes annotated directly (1):
- SLC5A8 (solute carrier family 5 member 8): enables, IEA

Further genes annotated to more specific terms (1):
SLC6A8

GO term: monocarboxylate:sodium symporter activity
Enables the transfer of a solute or solutes from one side of a membrane to the other according to the reaction: monocarboxylate(out) + Na+(out) = monocarboxylate(in) + Na+(in).
Identifier: GO:0140161
Parent terms: is a organic acid:sodium symporter activity; is a monocarboxylic acid transmembrane transporter activity
Child terms with annotated genes: creatine:sodium symporter activity (1)
